# Hypomagnesemia

Organism: Homo sapiens
Source: Enrichr library GeDiPNet 2023
Set type: genes associated with a disease
Resource: http://gedipnet.bicnirrh.res.in/

Genes (9):
ATP1A1, CLDN16, CLDN19, FXYD2, FXYD6-FXYD2, HNF1B, IFT122, KCNA1, SLC12A3
